CTCF_HepG2_hg19_3 (part 2 of 2)
Homo sapiens, Harmonizome dataset ENCODE Transcription Factor Binding Site Profiles

Set type: transcription factor binding site profile
Association: gene-transcription factor binding site profile associations by binding of transcription factor near transcription start site of gene in cell line
Measurement: transcription factor DNA-binding by ChIP-seq

Genes, continued:
MIR18A, MIR1908, MIR191, MIR1915, MIR1915HG, MIR193A, MIR19A, MIR200C, MIR202, MIR22, MIR26A1, MIR2861, MIR29A, MIR29B1, MIR3128, MIR3130-1, MIR3130-2, MIR3131, MIR3155A, MIR3155B, MIR3158-1, MIR3158-2, MIR3167, MIR3185, MIR3189,
MIR3197, MIR3200, MIR320B1, MIR33B, MIR3613, MIR3614, MIR3615, MIR3618, MIR3648-1, MIR3651, MIR3654, MIR3659, MIR3663, MIR3678, MIR3687-1, MIR375, MIR3913-1, MIR3913-2, MIR3925, MIR3960, MIR425, MIR4253, MIR4291, MIR4322, MIR4323,
MIR4420, MIR4440, MIR4443, MIR4488, MIR449A, MIR449B, MIR449C, MIR4500HG, MIR4505, MIR4513, MIR4514, MIR4531, MIR4536-1, MIR4540, MIR4645, MIR4647, MIR4652, MIR4664, MIR4672, MIR4678, MIR4683, MIR4686, MIR4687, MIR4690, MIR4695,
MIR4709, MIR4712, MIR4738, MIR4739, MIR4757, MIR4782, MIR4784, MIR4801, MIR484, MIR548W, MIR567, MIR589, MIR601, MIR614, MIR615, MIR638, MIR646HG, MIR708, MIR759, MIR762, MIR769, MIR770, MIR92B, MIR937, MIS18BP1,
MISO1, MITD1, MIX23, MLF2, MLLT1, MLLT10P1, MLLT11, MLNR, MMAA, MMP10, MMP11, MMP17, MND1, MOB3B, MOCOS, MON1A, MORC2-AS1, MORC4, MORF4L1, MORF4L2, MORN3, MORN5, MOSPD3, MPC1, MPLKIP,
MPV17, MPZL1, MRAS, MREG, MRGPRF, MRGPRG, MRGPRG-AS1, MRGPRX4, MRM1, MROH8, MRPL10, MRPL11, MRPL17, MRPL23, MRPL30, MRPL34, MRPL38, MRPL39, MRPL4, MRPL41, MRPL42, MRPL54, MRPS12, MRPS2, MRPS30,
MRPS33, MRPS34, MRPS6, MS4A15, MS4A6E, MS4A8, MSI1, MSRB1, MT1DP, MT1IP, MTDH, MTERF1, MTF1, MTF2, MTFP1, MTFR1, MTHFD1L, MTHFS, MTMR3, MTMR4, MTMR6, MTMR9, MTRES1, MTX1, MUC1,
MUC5B, MUCL1, MUCL3, MUS81, MVP, MX2, MXI1, MYC, MYCL, MYCN, MYCNOS, MYEOV, MYH7B, MYL12A, MYL6, MYL9, MYLIP, MYLK4, MYO15B, MYO18A, MYO1B, MYO1D, MYO1F, MYO1H, MYO5B,
MYO7A, MYOCD, MYOD1, MYOF, MYOG, MYOM3, MYORG, MYRF, MZT2A, MZT2B, N4BP2, N4BP2L2, NAA20, NAA50, NABP2, NAE1, NALF1, NANOS2, NAPA, NBN, NBPF10, NBR1, NCALD, NCAM2, NCBP2,
NCBP3, NCCRP1, NCEH1, NCKAP1, NCKIPSD, NCMAP, NCOA2, NCOA4, NCOR2, NCR2, NDE1, NDUFA6, NDUFA8, NDUFAB1, NDUFAF3, NDUFAF4, NDUFAF6, NDUFB10, NDUFB6, NDUFB7, NDUFB9, NDUFV1, NECAB2, NECAP2, NECTIN1,
NECTIN2, NEDD4, NEDD4L, NEK1, NEK5, NEK8, NELFA, NEMF, NES, NETO2, NEURL2, NEURL3, NFASC, NFATC2, NFATC4, NFE2L2, NFKB2, NFKBIA, NFKBIE, NFKBIL1, NGFR, NHEJ1, NHERF1, NHLRC1, NHSL1-AS1,
NHSL3, NIBAN2, NIP7, NIPAL1, NIPAL3, NIPBL, NKAIN2, NKD2, NKX2-1, NLE1, NLRP8, NLRX1, NMB, NME1, NME1-NME2, NME2, NME3, NME9, NMNAT1, NMT2, NMUR1, NNAT, NOAZFP, NOB1, NOC3L,
NOG, NOL11, NOL3, NOL4, NOL4L, NOL7, NOL9, NOM1, NOP10, NOP53, NOPCHAP1, NOTUM, NPAS2, NPBWR1, NPC1, NPC2, NPDC1, NPFF, NPPA-AS1, NPPC, NPR1, NPR2, NPR3, NPTX1, NPY1R,
NPY2R, NR2F1, NR2F2, NR4A1, NR6A1, NRARP, NRF1, NRG1, NRG2, NRN1L, NRP1, NRTN, NRXN2, NSFL1C, NSG1, NSG2, NSMCE4A, NSUN4, NT5C, NT5C1A, NTAQ1, NTMT1, NTRK1, NTS, NUDT15,
NUDT17, NUDT8, NUGGC, NUP205, NUS1, NWD1, NWD2, NXN, NXPH3, NXT1, NYAP1, OAF, OCA2, OCRL, ODAD1, ODAD3, ODR4, OLFML2A, OLFML3, OMA1, OMP, OPN5, OPTN, OR2A14, OR2L13,
OR2T1, OR3A4P, OR4K2, OR4N5, OR4S1, OR51M1, ORAI1, ORC1, ORC2, ORC4, ORC6, OS9, OSBPL3, OSBPL7, OSGEPL1, OSGIN1, OTOP2, OTOR, OTUD3, OXR1, OXT, OXTR, P2RX4, P2RY11, P2RY13,
P3H2, P3H4, P4HA1, P4HTM, PABPC1L, PABPC4, PACS1, PAFAH2, PAGR1, PAIP1, PAIP2, PAK1, PAK6, PALM3, PAPPA, PAQR4, PARL, PARM1, PARP1, PARP14, PARP3, PATZ1, PAX2, PAX9, PCBD2,
PCBP2, PCDH1, PCDH12, PCDHA11, PCDHA3, PCDHA4, PCDHA5, PCDHA6, PCDHA7, PCDHA8, PCDHB10, PCDHB11, PCDHB12, PCDHB13, PCDHB14, PCDHB15, PCDHB16, PCDHB17P, PCDHB18P, PCDHB2, PCDHB6, PCDHB7, PCDHB9, PCDHGA1, PCDHGA10,
PCDHGA11, PCDHGA12, PCDHGA2, PCDHGA3, PCDHGA4, PCDHGA6, PCDHGB1, PCDHGB2, PCDHGB4, PCDHGB6, PCDHGB7, PCGEM1, PCGF1, PCIF1, PCNA, PCNAP1, PCNP, PCNX1, PCOLCE, PCOTH, PCP4, PCSK7, PDE11A, PDE4A, PDE5A,
PDE9A, PDGFC, PDGFRA, PDGFRL, PDK2, PDRG1, PDS5A, PDS5B, PDZD9, PEAK1, PEAR1, PELO, PENK, PES1, PEX1, PEX26, PEX5, PFDN4, PFKFB4, PGAM1, PGAP3, PGBD2, PGCKA1, PHACTR4, PHAX,
PHF7, PHKG1, PHLDA1, PHLDA2, PHLDB1, PHLPP1, PHOSPHO2, PHOSPHO2-KLHL23, PHTF2, PHYHIP, PIERCE1, PIEZO1, PIGC, PIGH, PIGO, PIGV, PIGZ, PIK3AP1, PIK3CA, PIK3IP1, PIM2, PINK1, PINX1, PIP5K1C, PIPOX,
PIR, PITPNC1, PITPNM1, PIWIL3, PKHD1, PKN1, PKN3, PKNOX2, PKP2, PLA2G4D, PLA2G7, PLBD2, PLCB1, PLCB3, PLCD3, PLCL1, PLEC, PLEKHA3, PLEKHA7, PLEKHA8P1, PLEKHG2, PLEKHG4, PLEKHJ1, PLK1, PLK2,
PLK3, PLPP3, PLPP6, PLRG1, PLXDC1, PLXNA2, PLXNB3, PLXNC1, PMPCB, PNISR, PNMT, PNOC, PNPLA4, PNPLA7, POC1B, POC1B-GALNT4, POGLUT2, POLDIP3, POLG2, POLI, POLM, POLQ, POLR1F, POLR1G, POLR2C,
POLR2D, POLR2J, POLR2J3, POLR2J4, POLR3A, POLR3B, POLR3E, POLR3H, POM121L2, POMK, PON3, POP7, POU2AF3, POU2F1, POU2F2, POU2F3, POU4F1, POU6F1, PPA2, PPARD, PPFIBP2, PPIA, PPIF, PPIL4, PPL,
PPM1D, PPM1F, PPM1G, PPM1H, PPM1J, PPM1N, PPOX, PPP1CB, PPP1R3B, PPP1R3E, PPP1R9A, PPP1R9B, PPP2CB, PPP2R2A, PPP2R5E, PPP3R1, PPP4R2, PPP5C, PPP6C, PPP6R2, PPRC1, PPY, PRAC2, PRAME, PRDM1,
PRDM16, PRDM4, PRDM8, PREP, PRICKLE3, PRICKLE4, PRIM2, PRIMA1, PRKAA1, PRKAB1, PRKAB2, PRKAG1, PRKCE, PRKCG, PRKCSH, PRKY, PRLR, PRMT1, PRMT2IP, PRMT3, PRMT5, PRND, PRNT, PROKR1, PRPF18,
PRPF38A, PRPF4, PRPF40A, PRPF6, PRPH, PRR14, PRR23B, PRR5, PRR5-ARHGAP8, PRRC2C, PRSS12, PRSS30P, PRSS35, PRSS41, PRSS48, PRSS50, PRSS56, PRUNE1, PSCA, PSD3, PSG10P, PSG11, PSG3, PSG5, PSG6,
PSMA7, PSMB7, PSMC3IP, PSMC4, PSMD1, PSMD11, PSMD3, PSMD6, PSMD9, PSMF1, PSMG2, PSORS1C2, PSTK, PSTPIP2, PTBP3, PTDSS2, PTGDS, PTGER1, PTGR1, PTH2R, PTK6, PTMA, PTMS, PTP4A2, PTPN11,
PTPN14, PTPN6, PTPRA, PTPRCAP, PTPRD, PTPRE, PTPRF, PTPRM, PTPRS, PTPRU, PTRHD1, PUM2, PVRIG, PXDNL, PXN, PXT1, PXYLP1, PYGB, PYGO2, PYM1, PYROXD1, QDPR, QPCTL, QRICH1, QSER1,
QTRT1, R3HCC1, RAB13, RAB27A, RAB2B, RAB32, RAB33B, RAB5IF, RAB8A, RABAC1, RABGEF1, RABGGTA, RAC3, RAD51D, RAD51L3-RFFL, RAD52, RADIL, RAI1, RALGAPA1, RALGDS, RAMP1, RAN, RAP2C, RAPGEF3, RARS1,
RASAL1, RASD1, RASGEF1A, RASGEF1C, RASGRF2, RASGRP1, RASGRP2, RASIP1, RASL11A, RASSF5, RAVER2, RBBP5, RBBP6, RBIS, RBM15, RBM15B, RBM17, RBM19, RBM24, RBM45, RBM46, RBM48, RBM4B, RBM8A, RBPJL,
RCAN2, RCOR1, RCOR2, RCOR3, RCVRN, RDH5, REEP5, RELL2, RELT, REPS1, RERG, RET, REV1, REX1BD, REXO1, RFFL, RFK, RFPL2, RFPL3, RGCC, RGL2, RGMA, RGMB, RGPD5, RGPD8,
RGS10, RGS3, RGS4, RGS9, RHCG, RHOC, RHOF, RHOG, RHOQ, RHOT2, RHOV, RIGI, RILP, RIMS3, RIN1, RIPK4, RIPOR3, RMRP, RNASE7, RND2, RND3, RNF126, RNF139, RNF141, RNF144A,
RNF146, RNF150, RNF207, RNF214, RNF215, RNF216, RNF216P1, RNF224, RNF24, RNF39, RNF43, RNF7, RNLS, RNU4ATAC, ROBO2, ROBO3, ROCK1P1, ROM1, ROR1, ROR2, RP9, RP9P, RPGR, RPIA, RPL10A,
RPL11, RPL26, RPL26L1, RPL27, RPL32, RPL32P3, RPL36, RPL36A, RPL36A-HNRNPH2, RPL38, RPL5, RPLP0, RPN2, RPP14, RPP25L, RPP30, RPP40, RPRM, RPRML, RPS14, RPS15, RPS17, RPS19, RPS19BP1, RPS20,
RPS26, RPS29, RPS3A, RPS4X, RPS6KA1, RPUSD2, RRAD, RRAGA, RRAGB, RRBP1, RRH, RRM2, RRP1, RRP9, RRS1, RSAD1, RSF1, RSKR, RSPH6A, RTCB, RTL9, RTN2, RTN4, RTN4R, RTN4RL1,
RTP3, RUFY2, RUFY4, RUSC1-AS1, RUSC2, RUVBL2, RWDD3, RXFP3, RXRA, S100A1, SAA3P, SAAL1, SACK1D, SACK1H, SAMD10, SAMD4B, SAMD5, SARS2, SAT1, SATB2, SATL1, SAXO4, SAXO5, SBDSP1, SBF1,
SBK2, SCAF11, SCAF8, SCAI, SCAND1, SCAP, SCARA5, SCARNA11, SCARNA16, SCARNA2, SCARNA20, SCGB1C1, SCGB2A1, SCGB2A2, SCN2A, SCN3A, SCN5A, SCN8A, SCNN1G, SCO2, SCRIB, SCRN2, SDC1, SDC2, SDF2L1,
SDHAP3, SDHC, SDK1, SEC13, SEC14L1, SEC24B, SEC24B-AS1, SEC31B, SEC61A2, SECISBP2, SELENOM, SELENON, SELL, SEMA3C, SEMA3F, SEMA3G, SEMA4C, SEMA5A, SEMA5B, SEMA6A, SEMA6B, SENP3, SENP3-EIF4A1, SEPT5-GP1BB, SEPTIN4,
SEPTIN6, SEPTIN7, SEPTIN9, SERF2, SERHL2, SERPINA11, SERPINA5, SERPINA7, SERPIND1, SERPINE2, SERTAD1, SERTAD3, SETBP1, SETD2, SF3A2, SF3A3, SFN, SFRP4, SFTPA1, SFTPA2, SGPL1, SH2B3, SH2D3A, SH2D4A, SH2D5,
SH3GL1, SH3GLB1, SH3GLB2, SH3KBP1, SH3PXD2B, SH3RF3, SHBG, SHROOM1, SIAH2, SIGLECL1, SIK2, SIK3, SIPA1, SIRT4, SIRT5, SIX5, SKIL, SLC11A2, SLC12A5, SLC12A9, SLC13A5, SLC14A1, SLC14A2, SLC16A14, SLC18A1,
SLC18B1, SLC1A4, SLC22A23, SLC22A8, SLC23A3, SLC24A3, SLC25A1, SLC25A15, SLC25A19, SLC25A22, SLC25A48, SLC25A5, SLC25A5-AS1, SLC25A51, SLC26A10P, SLC26A2, SLC26A5, SLC26A6, SLC27A2, SLC27A4, SLC27A5, SLC29A3, SLC2A10, SLC2A13, SLC2A3,
SLC2A4, SLC2A8, SLC30A1, SLC30A5, SLC31A2, SLC32A1, SLC33A2, SLC34A1, SLC35B1, SLC35B2, SLC35E4, SLC35F1, SLC36A1, SLC37A4, SLC39A13, SLC39A14, SLC43A2, SLC48A1, SLC4A8, SLC4A9, SLC52A3, SLC5A10, SLC5A3, SLC5A5, SLC60A2,
SLC6A4, SLC6A9, SLC7A2, SLC7A6, SLC7A7, SLC7A9, SLC9A1, SLC9A4, SLC9A7, SLC9C1, SLCO3A1, SLCO4C1, SLFN5, SLIRP-OT1, SLIT3, SLITRK5, SLURP1, SMAD4, SMAGP, SMARCC2, SMARCD1, SMCO4, SMG7-AS1, SMIM12, SMIM29,
SMIM3, SMIM45, SMIM5, SMIM8, SMNDC1, SMOC1, SMPD4, SMPDL3A, SMTN, SMTNL2, SMYD5, SNAI1, SNAI3, SNAPC4, SNAPC5, SNAR-C4, SNAR-G1, SNAR-I, SNHG11, SNHG20, SNHG7, SNORA13, SNORA17A, SNORA17B, SNORA37,
SNORA71D, SNORA71E, SNORA7A, SNORA84, SNORD115-47, SNORD115-48, SNORD124, SNORD126, SNORD139, SNORD1C, SNORD32A, SNORD33, SNORD34, SNORD35A, SNORD36A, SNORD36C, SNORD54, SNORD60, SNORD83A, SNRPD1, SNRPD2, SNRPE, SNTA1, SNUPN, SNW1,
SNX10, SNX15, SNX16, SNX17, SNX18, SNX29P1, SNX33, SOAT1, SOCS1, SOCS2, SOCS3, SOD2, SOFU1, SOHLH1, SORCS2, SORL1, SORT1, SOS1, SOST, SOX18, SP1, SP5, SP9, SPACDR, SPAG1,
SPART-AS1, SPATA20, SPATA24, SPDL1, SPECC1, SPECC1L, SPEF1, SPEF2, SPEG, SPG11, SPG7, SPHK1, SPICE1, SPIN1, SPMIP4, SPNS1, SPOCD1, SPOCK1, SPP1, SPR, SPRED1, SPRYD4, SPRYD7, SPSB2, SPTB,
SQOR, SRCIN1, SRD5A3, SRF, SRGAP1, SRP9, SRRM3, SRRM4, SRSF4, SRSF8, SRSF9, SRXN1, SS18L1, SSBP1, SSBP4, SSH2, SSNA1, SSTR5, SSU72, ST13P4, ST3GAL5, ST6GAL1, ST6GALNAC2, ST8SIA1, STAG1,
STAG2, STAM2, STAMBP, STARD10, STAT6, STAU2, STBD1, STC2, STEAP1, STEAP1B, STEAP2, STIM1, STIM2, STK10, STK17A, STK26, STK3, STK32B, STK39, STK4, STOML1, STPG1, STRA13, STUM, STX16,
STX16-NPEPL1, STX3, STX8, STXBP3, STYK1, SUDS3, SUFU, SUGCT, SUGT1, SUGT1P3, SULF2, SULT1A2, SUN5, SUOX, SUSD2, SV2B, SVIL, SVIP, SYCE3, SYMPK, SYN3, SYNJ2, SYNM, SYNPO2, SYNRG,
SYS1, SYS1-DBNDD2, SYT12, SYT17, SYT7, SYT8, SYTL2, TAB1, TACR1, TAF15, TAF1C, TAF6L, TAF7, TAFA2, TAFA3, TAFA4, TAGLN, TAMM41, TANGO6, TAS1R1, TAS2R38, TASOR2, TATDN1, TBC1D10A, TBC1D14,
TBC1D21, TBC1D24, TBC1D4, TBC1D8, TBX1, TBX10, TBX21, TBX3, TBX6, TCAM1P, TCEA2, TCEAL1, TCF7L1, TCN2, TCP11, TCTN3, TDRD3, TDRD7, TEDC1, TEKT4, TELO2, TESC, TESK1, TEX261, TEX264,
TEX55, TFAM, TFAP2C, TFE3, TFEB, TGFA, TGFB1, TGFB3, TGM2, TH, THADA, THAP11, THBD, THBS1, THBS3, THEM6, THOC5, THRB, THUMPD1, TIGD2, TIGD5, TIGD6, TIMCC, TIMM22, TIMM44,
TINCR, TINF2, TIPARP, TIPARP-AS1, TIPE2, TK1, TLCD1, TLCD3B, TLCD4-RWDD3, TLE1, TLL2, TLR1, TLR10, TLR3, TLR6, TM2D3, TM4SF18, TM7SF2, TM7SF3, TMBIM1, TMBIM6, TMC4, TMC7, TMEM102, TMEM106C,
TMEM114, TMEM121, TMEM121B, TMEM127, TMEM134, TMEM141, TMEM158, TMEM161A, TMEM167B, TMEM170A, TMEM175, TMEM179B, TMEM184A, TMEM185B, TMEM200B, TMEM200C, TMEM201, TMEM221, TMEM239, TMEM260, TMEM266, TMEM267, TMEM272, TMEM31, TMEM44,
TMEM50B, TMEM51, TMEM51-AS1, TMEM60, TMEM64, TMEM65, TMEM74B, TMEM80, TMEM82, TMEM92, TMEM95, TMPO, TMPRSS9, TMT1B, TMTC2, TNFAIP2, TNFAIP3, TNFAIP8L2-SCNM1, TNFRSF10D, TNFRSF12A, TNFRSF13C, TNFRSF14, TNFRSF18, TNFRSF21, TNFRSF25,
TNFRSF9, TNFSF13B, TNNI2, TNNT2, TNNT3, TNR, TNS1, TNS2, TOM1L1, TOMM20L, TOMM22, TOMM40L, TOMM6, TOMM7, TONSL, TOPBP1, TOR2A, TOR4A, TOX3, TOX4, TP53, TP53BP2, TP53I13, TP53I3, TPBG,
TPD52L1, TPD52L2, TPGS1, TPH2, TPM4, TPMT, TPPP3, TPR, TRABD2A, TRADD, TRAF6, TRAM1, TRAM2, TRAPPC10, TRAPPC2L, TRAPPC3, TRAPPC5, TREH, TREX1, TRIB1, TRIB2, TRIL, TRIM13, TRIM14, TRIM45,
TRIM46, TRIM47, TRIM5, TRIM8, TRIO, TRIP10, TRIR, TRMO, TRPC3, TRPC4, TRPC4AP, TRPC7, TRPV2, TRRAP, TSACC, TSC22D2, TSC22D3, TSEN34, TSEN54, TSFM, TSHR, TSKS, TSLIG3C, TSPAN12, TSPAN15,
TSPAN6, TSPOAP1, TSPYL6, TSR2, TSSC4, TTC13, TTC19, TTC21B, TTC31, TTC33, TTC5, TTC9B, TTLL1, TTLL11, TTLL12, TTLL3, TTLL4, TUBA1B, TUBB2A, TUBBP5, TUBE1, TUBGCP2, TUFM, TWF2, TXNDC9,
TXNRD1, TYRO3, TYSND1, TYW1B, TYW2, TYW3, U2AF1, U2AF2, UBALD1, UBE2G1, UBE2G2, UBE2L6, UBE2O, UBE2Q1, UBE2Q2P1, UBE2T, UBE3D, UBE4B, UBFD1, UBQLN4, UBR2, UBR7, UBXN1, UBXN10, UCHL3,
UCKL1, UGT1A5, UIMC1, ULK3, UMODL1-AS1, UNC13D, UNC45A, UNC5CL, UNK, UNKL, UPK2, UPK3A, UQCC2, UQCRB, UQCRQ, USB1, USF2, USH1G, USO1, USP15, USP2, USP22, USP27X, USP4, USP42,
USP43, UST, UTP23, UTP25, UTP3, UTP6, VASP, VCF2, VCP, VEGFA, VIPAS39, VKORC1, VMO1, VNN1, VNN3P, VPS13C, VPS13D, VPS18, VPS35, VPS35L, VPS36, VPS37D, VPS4A, VSIR, VSTM2B,
VSTM2L, VTA1, VTN, VTRNA1-2, WAPL, WARS1, WASF1, WBP2, WDR18, WDR25, WDR38, WDR41, WDR70, WDR73, WDR88, WDR89, WDR90, WFDC10A, WFDC2, WFDC9, WNK1, WNT1, WNT10B, WNT11, WNT2B,
WNT7A, WNT7B, WNT9A, WNT9B, WRAP73, WRNIP1, WSCD1, WSCD2, WWC1, WWOX, XDH, XKR8, XKR9, XRCC5, XTBD1, XXYLT1, XYLB, YARS2, YBX2, YDJC, YJU2, YLPM1, YOD1, YPEL2, YTHDF1,
YTHDF2, YY1, ZAR1L, ZBBX, ZBTB33, ZBTB34, ZBTB39, ZBTB45, ZBTB7B, ZC3H10, ZC3H12C, ZC3H7A, ZC4H2, ZCCHC18, ZCCHC4, ZCCHC9, ZDHHC1, ZDHHC13, ZDHHC22, ZDHHC8BP, ZFAND4, ZFHX3, ZFP36L1, ZFP36L2, ZFP42,
ZFP62, ZFP64, ZFP91, ZFP91-CNTF, ZFTA, ZFTRAF1, ZFY, ZFYVE9, ZGPAT, ZIC2, ZMYM2, ZMYND10, ZNF114, ZNF142, ZNF185, ZNF20, ZNF212, ZNF219, ZNF221, ZNF25, ZNF250, ZNF251, ZNF256, ZNF268, ZNF274,
ZNF280B, ZNF3, ZNF319, ZNF34, ZNF341, ZNF354A, ZNF383, ZNF398, ZNF417, ZNF425, ZNF438, ZNF439, ZNF442, ZNF449, ZNF491, ZNF511, ZNF544, ZNF554, ZNF572, ZNF576, ZNF580, ZNF582, ZNF584, ZNF593, ZNF594,
ZNF607, ZNF616, ZNF638, ZNF639, ZNF674, ZNF684, ZNF692, ZNF700, ZNF703, ZNF706, ZNF746, ZNF747, ZNF763, ZNF767P, ZNF777, ZNF778, ZNF783, ZNF786, ZNF788P, ZNF808, ZNF814, ZNF821, ZNF833P, ZNF839, ZNF843,
ZNHIT2, ZNRF1, ZNRF2, ZPBP, ZRANB2, ZSCAN10, ZSCAN12, ZSCAN2, ZSCAN20, ZSWIM7, ZW10, ZXDC, ZYX, ZZZ3
